Organism: Homo sapiens
Source: DSigDB
Evidence: PubChem bioassay activity

Targets (1):
- RGS4 (regulator of G protein signaling 4): Potency 23.7781 uM

Compound: 4p-PDOT
